Organism: Gallus gallus
Source: Gene Ontology annotations
Aspect: biological process
Evidence codes: IBA biological aspect of ancestor

Genes annotated directly (2):
- CD1F (CD1F molecule): involved in, IBA
- CD1G (CD1G molecule): involved in, IBA

GO term: antigen processing and presentation, exogenous lipid antigen via MHC class Ib
The process in which an antigen-presenting cell expresses lipid antigen of exogenous origin in association with an MHC class Ib protein complex on its cell surface. Class Ib here refers to non-classical class I molecules, such as those of the CD1 family.
Identifier: GO:0048007
Synonyms: antigen presentation, exogenous peptide antigen; exogenous lipid antigen processing and presentation via MHC class Ib
Parent terms: is a antigen processing and presentation of exogenous antigen; is a antigen processing and presentation of lipid antigen via MHC class Ib
